# glucose intolerance

Organism: Xenopus laevis
Source: Alliance of Genome Resources disease annotations
Evidence codes: IEA electronic annotation

A pathological state in which BLOOD GLUCOSE level is less than approximately 140 mg/100 ml of PLASMA at fasting, and above approximately 200 mg/100 ml plasma at 30-, 60-, or 90-minute during a GLUCOSE TOLERANCE TEST. This condition is seen frequently in DIABETES MELLITUS, but also occurs with other diseases and MALNUTRITION.

Associated genes (12):
- ccl5.L (chemokine (C-C motif) ligand 5 L homeolog): marker via orthology, IEA based on CCL5 (Hsa)
- ccl5.S (chemokine (C-C motif) ligand 5 S homeolog): marker via orthology, IEA based on CCL5 (Hsa)
- hnf1a.L (HNF1 homeobox A L homeolog): implicated via orthology, IEA based on HNF1A (Hsa)
- hnf1a.S (HNF1 homeobox A S homeolog): implicated via orthology, IEA based on HNF1A (Hsa)
- hspd1.L (heat shock protein family D (Hsp60) member 1 L homeolog): implicated via orthology, IEA based on HSPD1 (Hsa)
- hspd1.S (heat shock protein family D (Hsp60) member 1 S homeolog): implicated via orthology, IEA based on HSPD1 (Hsa)
- neurod1.L (neuronal differentiation 1 L homeolog): implicated via orthology, IEA based on NEUROD1 (Hsa)
- neurod1.S (neuronal differentiation 1 S homeolog): implicated via orthology, IEA based on NEUROD1 (Hsa)
- neurog3.L (neurogenin 3 L homeolog): implicated via orthology, IEA based on NEUROG3 (Hsa)
- neurog3.S (neurogenin 3 S homeolog): implicated via orthology, IEA based on NEUROG3 (Hsa)
- pax6.L (paired box 6 L homeolog): implicated via orthology, IEA based on PAX6 (Hsa)
- pax6.S (paired box 6 S homeolog): implicated via orthology, IEA based on PAX6 (Hsa)

Identifier: DOID:10603
Synonyms: glucose intolerances; glucose malabsorption; impaired glucose tolerance; impaired glucose tolerances; malabsorption of glucose
Parent terms: is a hyperglycemia
